# apical protein localization

Organism: Sus scrofa
Source: Gene Ontology annotations
Aspect: biological process
Evidence codes: IBA biological aspect of ancestor; IEA electronic annotation

Any process in which a protein is transported to, or maintained in, apical regions of the cell.

Genes annotated directly (4):
- ACTB (actin beta): involved in, IEA
- ATP8B1 (ATPase phospholipid transporting 8B1): involved in, IEA
- INSC (INSC spindle orientation adaptor protein): involved in, IBA
- JAM3 (junctional adhesion molecule 3): involved in, IEA

Identifier: GO:0045176
Synonyms: apical protein localisation; establishment and maintenance of apical protein localization; establishment and maintenance of protein localization in apical part of cell
Parent terms: is a intracellular protein localization
